Organism: Homo sapiens
Source: GenCC gene-disease validity submissions

Genes (1):
- MYO5A (myosin VA): moderate (autosomal recessive, Ambry Genetics); definitive (autosomal recessive, ClinGen) PMID:8962090 PMID:9207796; strong (autosomal recessive, Labcorp Genetics (formerly Invitae)) PMID:2300051 PMID:9207796; definitive (autosomal recessive, G2P) PMID:9207796 PMID:12148598; 1 more

Disease: Griscelli syndrome type 1
Identifier: MONDO:0008962
